Organism: Mus musculus
Source: DoRothEA, low-confidence levels D and E
Confidence scale: A (highest, curated) to E (lowest, predicted from motifs or co-expression)

Confidence E, positive mode of regulation (176):
Kat14, Abca4, Dcph1, Zfp541, Nans, Rtca, Rpp30, Sytl3, Ephb1, Tchh, Ccl5, Tmem221, Tgm5, Fam98a, Tmem232, Ccdc116, Cox7b2, Ppp2r5a, Spin2g, Snrnp40, Epcam, Xpot, Tex47, Pygo2, Morc4,
Sdha, Ogdhl, Or2ak6, Rpp25, Or4l15, Lhx9, Ssty1, Sult3a1, Ptx4, Rabep2, Arpp21, Slco1a1, Grm5, Lmntd1, Atosa, Clec4a4, Fcrl2, Pde4b, Rftn1, Eea1, Spin2f, Alg14, Lyrm7, Batf2, Diaph3,
Grwd1, Slco1a6, Or7c70, Clec4b2, Wdhd1, Vezt, Adcy6, Cadm2, Senp1, Ubap1, Angptl6, Coq8b, Slf2, Unc5d, Rabggtb, Ccnb1ip1, Or2ak7, Cd320, Mthfr, Lbx1, Trmu, Sostdc1, Mgat4c, Rapgef3, Sytl4,
Pak6, Clec4b1, Bnip3l, Nipsnap3b, Cntn5, Carf, Fitm2, Ttn, Zbtb20, Slco1a5, Klb, Trip4, Casp7, Prkg1, Prrc2c, Sall1, Krt23, Mael, Atf6b, Donson, Alkbh8, Cox10, Atp6ap2, Entpd6, Ryr1,
Spin2e, Or2ak5, Ikzf2, Fam240a, Tpx2, Postn, Smarcad1, Siglecg, Hif1an, Peli1, Or8u8, Or2ak4, Mid1, Zfx, Gfi1, Or4l1, Capn3, Apool, Snx31, Acer2, 4933427D14Rik, Myh15, Iqgap2, Acss1, Tmem236,
Elac2, Tbc1d2b, Map4, Ambn, Map3k5, Or6n1, Prrg4, Garre1, Clec4a2, Etl4, Or10a5, Nploc4, Nubp1, Ssty2, Gc, Or2at4, Or10a2, Bfar, Mrps35, Wapl, Spin2d, Slco1a4, Eml4, C8b, Fcgrt,
Sult5a1, Jam3, Grik1, Mogs, Arhgap35, Sin3a, Prdx1, Pierce2, Osbpl1a, Pdcd7, Tbc1d5, Meiob, Sult3a2, Rims1, Mpv17l, Chrna4, Sec16b, Armc3, Adgrf5, Dnajc1, Wtap, Tbck, Rab4b, Lyg2, Clec4a3,
Mxd1

Transcription factor: Pax7 (paired box 7)
